Organism: Candidozyma auris
Source: Gene Ontology annotations
Aspect: molecular function
Evidence codes: IEA electronic annotation

Genes annotated directly (1):
- CJI97_000379: enables, IEA

GO term: anthranilate synthase activity
Catalysis of the reaction: chorismate + L-glutamine = anthranilate + pyruvate + L-glutamate.
Identifier: GO:0004049
Parent terms: is a oxo-acid-lyase activity
